Relations of Homo sapiens MICAL2 in curated interaction databases, through Pathway Commons

MICAL2 interacts with APP (IntAct) [PMID 32814053]; ARHGAP15 (BioGRID) [PMID 35271311]; ATXN10 (IntAct) [PMID 32814053]; ATXN3 (IntAct) [PMID 32814053]; BCAP31 (BioGRID) [PMID 35271311]; BCAR1 (IntAct) [PMID 28007913]; BMI1 (IntAct) [PMID 34316702]; BRCA1 (BioGRID) [PMID 34591612]; CA9 (BioGRID) [PMID 28692057]; CFH (BioGRID) [PMID 34943047]; CFTR (IntAct) [PMID 31324722]; CIAO1 (BioGRID) [PMID 37689310]; COPA (BioGRID) [PMID 35271311]; COPB2 (BioGRID) [PMID 35271311]; COPE (BioGRID) [PMID 27684187, 35271311]; FLT1 (BioGRID) [PMID 25601765]; GFAP (IntAct) [PMID 32814053]; HNRNPL (BioGRID) [PMID 28611215]; HRAS (BioGRID) [PMID 30639242]; HTT (IntAct) [PMID 32814053]; JPH3 (IntAct) [PMID 32814053]; JPH4 (IntAct/BioGRID) [PMID 28514442, 33961781]; KIF14 (BioGRID) [PMID 31586073]; KIF23 (BioGRID) [PMID 31586073]; LCOR (IntAct) [PMID 35914814].
MICAL2 interacts with LINC00839 (BioGRID) [PMID 30631154]; MAP2K3 (BioGRID) [PMID 27684187]; MYC (BioGRID) [PMID 29467282]; MYCN (BioGRID) [PMID 35013218]; NOS3 (IntAct) [PMID 32814053]; PGRMC1 (BioGRID) [PMID 35271311]; PSEN2 (IntAct) [PMID 32814053]; PTPRN (IntAct/BioGRID) [PMID 28514442, 33961781]; RNF4 (BioGRID) [PMID 29180619]; RYBP (IntAct) [PMID 34316702]; TGOLN2 (BioGRID) [PMID 35696571]; TRIM54 (BioGRID) [PMID 31391242]; TTYH1 (BioGRID) [PMID 33961781]; VIRMA (BioGRID) [PMID 29507755].